GO term: protein catabolic process
Species: Xenopus tropicalis
Database: Gene Ontology annotations
Description: The chemical reactions and pathways resulting in the breakdown of a protein by the destruction of the native, active configuration, with or without the hydrolysis of peptide bonds.
Identifier: GO:0030163
Synonyms: cellular protein breakdown; cellular protein catabolic process; cellular protein catabolism; cellular protein degradation; protein breakdown; protein catabolism
Parent terms: is a macromolecule catabolic process; is a protein metabolic process
Child terms with annotated genes: protein quality control for misfolded or incompletely synthesized proteins (12); glycoprotein catabolic process (14); protein catabolic process in the vacuole (2); proteasomal protein catabolic process (253); modification-dependent protein catabolic process (321); mitochondrial protein catabolic process (2); chaperone-mediated autophagy (1); insulin catabolic process (5)
Aspect: biological process
Further genes annotated only to more specific terms: 368
Evidence codes: IBA biological aspect of ancestor; IEA electronic annotation; ISS sequence or structural similarity

Genes annotated directly (1):
- utp25 (UTP25, small subunit processor component): acts upstream of or within, ISS

Genes annotated directly: acts upstream of or within, IEA | involved in, IBA (13):
- ide (insulin degrading enzyme)
- lgmn (legumain)
- psmb1 (proteasome subunit beta 1)
- psmb11 (proteasome (prosome, macropain) subunit, beta type, 11)
- psmb3 (proteasome subunit beta 3)
- psmb4 (proteasome subunit beta 4)
- psmb5 (proteasome subunit beta 5)
- psmb6 (proteasome subunit beta 6)
- psmb7 (proteasome (prosome, macropain) subunit, beta type, 7)
- psmb7.2 (proteasome subunit beta 7)
- psmb8 (proteasome 20S subunit beta 8)
- psmb9 (proteasome subunit beta 9)
- uchl3 (ubiquitin C-terminal hydrolase L3)

Genes annotated directly: acts upstream of or within, IEA (14):
- cul2 (cullin 2)
- lonp1 (lon peptidase 1, mitochondrial)
- lonp2 (lon peptidase 2, peroxisomal)
- psma1 (proteasome subunit alpha 1)
- psma2 (proteasome subunit alpha 2)
- psma3 (proteasome subunit alpha 3)
- psma4 (proteasome subunit alpha 4)
- psma5 (proteasome subunit alpha 5)
- psma6 (proteasome subunit alpha 6)
- psma7 (proteasome subunit alpha 7)
- psmb2 (proteasome subunit beta 2)
- stub1 (STIP1 homology and U-box containing protein 1, E3 ubiquitin protein ligase)
- ubr1 (ubiquitin protein ligase E3 component n-recognin 1)
- ubr2 (ubiquitin protein ligase E3 component n-recognin 2)

Genes annotated directly: involved in, IBA (28):
- LOC105948322
- pgpep1 (pyroglutamyl-peptidase I)
- rspry1 (ring finger and SPRY domain containing 1)
- ctsb (cathepsin B)
- ctsh (cathepsin H)
- LOC100124852 (uncharacterized LOC100124852)
- LOC100492634
- ctsk (cathepsin K)
- ctsf (cathepsin F)
- ctss (cathepsin S)
- ctsc (cathepsin C)
- ctsl (cathepsin L)
- LOC116406764 (cathepsin L1-like)
- XB986811 (cathepsin K gene 3)
- LOC100498084 (cathepsin S)
- LOC100485711 (proteasome subunit beta type-8)
- LOC100496172 (ervatamin-C)
- uchl1 (ubiquitin C-terminal hydrolase L1)
- ctss.2 (cathepsin S gene 2)
- rnf123 (ring finger protein 123)
- pitrm1 (pitrilysin metallopeptidase 1)
- ctsz (cathepsin Z)
- LOC105947118
- clpx (caseinolytic mitochondrial matrix peptidase chaperone subunit X)
- ctsk.4 (cathespin K gene 4)
- ctsw (cathepsin W)
- LOC116406662 (cathepsin S-like)
- LOC105945585 (cathepsin S)
